Organism: Mus musculus
Source: Enrichr library KEGG 2019 Mouse
Set type: genes taking part in a curated pathway
Resource: https://www.kegg.jp/

Genes (91):
Smad7, Sp1, 4930544G11Rik, Tgfbr1, Tgfb2, Myc, Bmpr1a, Bmp2, Neo1, Mapk3, Id1, Bmp5, Tgif1, Bmpr2, Bmp4, Smad9, Id4, Smad2, Bambi, Dcn, Gdf6, Ppp2r1a, Rbl1, Bmp8b, Amh,
Rps6kb2, Rgmb, Inhbb, Ppp2r1b, Hjv, Lefty1, Smad4, Bmp8a, Hamp, Tgif2, Acvr1c, Amhr2, Nodal, E2f5, Bmpr1b, Smad3, Rock1, Smad6, Skp1, Acvr1b, Acvr2b, Smad5, Rhoa, Nog, Rps6kb1,
Gdf7, Cdkn2b, Chrd, Ppp2cb, Thbs1, Acvr1, Bmp7, Tnf, Smurf1, Crebbp, Hamp2, Inhba, Tgfb3, Id3, Tgfbr2, Inhbe, Fmod, E2f4, Pitx2, Bmp6, Fst, Gdf5, Ep300, Rgma, Tfdp1,
Zfyve9, Smurf2, Acvr2a, Tgfb1, Smad1, Ifng, Zfyve16, Lefty2, Inhbc, Ltbp1, Id2, Rbx1, Mapk1, Nbl1, Cul1, Ppp2ca

Gene set: TGF-beta signaling pathway
